Organism: Homo sapiens
Source: Gene Ontology annotations
Aspect: biological process
Evidence codes: IDA direct assay

Genes annotated directly (1):
- TRNT1: involved in, IDA PMID:22076379; IDA PMID:25640237

Further genes annotated to more specific terms (7):
- EXOSC7 (exosome component 7)
- EXOSC9 (exosome component 9)
- ZCCHC7 (zinc finger CCHC-type containing 7)
- EXOSC2 (exosome component 2)
- EXOSC8 (exosome component 8)
- EXOSC10 (exosome component 10)
- EXOSC3 (exosome component 3)

GO term: tRNA surveillance
The set of processes involved in identifying and degrading defective or aberrant tRNAs.
Identifier: GO:0106354
Parent terms: is a tRNA decay; is a RNA surveillance
Child terms with annotated genes: TRAMP-dependent tRNA surveillance pathway (7)
